# PMC10454457__F2

Organism: Homo sapiens
Source: Harmonizome dataset PFOCR Pathway Figure Associations 2024
Set type: pathway
Association: protein-pathway associations extracted from figures in published literature
Measurement: association by literature curation

Genes of the TLR signaling pathway observed in chicken thrombocytes (Pathway Figure Optical Character Recognition, )

Genes (16):
TRAF3 TRAF6 IRF7 TIRAP CD14 TLR4 TANK TLR2 TLR7 TLR1 IRAK4 TLR3 IRF5 MYD88 TLR9 TLR5

Study: PMC10454457
Link: https://pfocr.wikipathways.org/figures/PMC10454457__F2.html
